response to sterol
Homo sapiens, Harmonizome dataset GO Biological Process Annotations 2025

Any process that results in a change in state or activity of a cell or an organism (in terms of movement, secretion, enzyme production, gene expression, etc.) as a result of a sterol stimulus. (Gene Ontology, GO_0036314)

Link: http://amigo.geneontology.org/amigo/term/GO:0036314
Set type: biological process
Association: gene-biological process associations from curated gene annotations
Measurement: association by literature curation

Genes (11):
ABCA2, CCL3, CCR5, INSIG1, PMVK, RORA, RORC, SMAD2, TGFB1, TGFBR1, TGFBR2
